Organism: Caenorhabditis elegans
Source: Gene Ontology annotations
Aspect: molecular function
Evidence codes: IBA biological aspect of ancestor; IDA direct assay

Genes annotated directly (4):
- atg-18 (Autophagy-related protein 18): enables, IDA PMID:21802374
- epg-6 (Ectopic P granules protein 6): enables, IDA PMID:21802374
- F55D12.2 (CRAL-TRIO domain-containing protein): enables, IBA
- K10B4.3 (Protein melted homolog): enables, IBA

GO term: phosphatidylinositol-5-phosphate binding
Binding to phosphatidylinositol-5-phosphate, a derivative of phosphatidylinositol in which the inositol ring is phosphorylated at the 5' position.
Identifier: GO:0010314
Parent terms: is a anion binding; is a phosphatidylinositol phosphate binding
